Organism: Homo sapiens
Source: GeneSigDB
Tissue: Breast
Study organism: Human
Platform: Custom cDNA Array
Source paper: PMID 14735469, Table21

Genes (50):
HSF4, NME1, LIF, TEAD1, IFITM1, SSX4B, RHOG, ERBB2, CASP7, PTEN, VMP1, CDK1, MMP1, ATR, NRCAM, SLC7A5, TNF, LAMC1, ISG20, GJB1, MRPS9, ITGA3, ITGA8, RNH1, N4BP2L1,
TGFB2, TSC22D1, SMARCA5, SAXO1, CDK5, BARD1, TGFBR3, IRF7, CCN2, CEBPG, FAS, MMP14, MEF2C, ITGA9, ITGA2, TOP2A, ACTA2, CHEK1, COL8A1, MMP16, ERAP1, VEGFA, TBCC, SMARCC2, CCNF

Signature: Breast_Zhao04_58genes
Table2.Selected Groups of Genes that are Differentially Expressed in Low Metastatic  Cells (H1-177) Compared to High Metastatic Cells (C-100) Upregulation (> 1.7-fold); downregulation (< 0.5-fold).
